# acetylglucosaminyltransferase activity (GO:0008375)

Organism: Drosophila melanogaster
Source: FlyEnrichr library GO Molecular Function 2018
Set type: genes annotated to a Gene Ontology molecular function

Genes (21):
GalT1, fng, Chs2, ttv, CG9109, CG11357, sxc, CG8668, brn, CG3038, Mgat2, PIG-A, Mgat1, Eogt, Chsy, PIG-Q, botv, CG30037, kkv, CG8673, CG30036
